# presynaptic actin cytoskeleton organization

Organism: Canis lupus familiaris
Source: Gene Ontology annotations
Aspect: biological process
Evidence codes: IEA electronic annotation

A process that is carried out at the cellular level which results in the assembly, arrangement of constituent parts, or disassembly of cytoskeletal structures comprising actin filaments and their associated proteins in the presynaptic actin cytoskeleton.

Genes annotated directly (2):
- TLN2 (talin 2): involved in, IEA
- CAP2 (cyclase associated actin cytoskeleton regulatory protein 2): involved in, IEA

Identifier: GO:0099140
Parent terms: is a actin cytoskeleton organization; is a presynaptic cytoskeleton organization
